GO term: positive regulation of carbohydrate metabolic process
Species: Gallus gallus
Database: Gene Ontology annotations
Description: Any process that activates or increases the frequency, rate or extent of the chemical reactions and pathways involving carbohydrate.
Identifier: GO:0045913
Synonyms: positive regulation of carbohydrate metabolism; up regulation of carbohydrate metabolic process; up-regulation of carbohydrate metabolic process; upregulation of carbohydrate metabolic process
Parent terms: is a regulation of carbohydrate metabolic process; is a positive regulation of metabolic process
Regulates: positively regulates carbohydrate metabolic process
Child terms with annotated genes: positive regulation of glucose metabolic process (21); positive regulation of glycolytic process (9); positive regulation of inositol phosphate biosynthetic process (5); positive regulation of hyaluronan biosynthetic process (2)
Aspect: biological process
Evidence codes: IDA direct assay

Genes annotated directly (1):
- PCK1 (phosphoenolpyruvate carboxykinase 1): involved in, IDA PMID:2992770

Further genes annotated to more specific terms (33):
ARPP19, A0A8V0YJ50, PCK2, SLC45A3, AAED1, GCG, PPP1CA, FOXO1, LHCGR, CTDSPL2, GPER1, PHKA1, SRC, APP, SIRT1, UCHL1, MLXIPL, IGF1, PRKAG1, P2RX7, P2RY6, PTH, LOC101750560, PRKAG2, EGF,
NFKB1, PSEN1, INSR, LOC107051846, AVPR1B, DYRK2, GCK, DDB1
